Organism: Schizosaccharomyces pombe
Source: PomBase single-locus phenotype annotations

Genes whose perturbation gives this phenotype (1):
- dcr1 (dicer): dcr1delta (deletion, Other) PMID:25417108

Phenotype: increased number of R-loops at rDNA
A cell phenotype observed in the vegetative growth phase of the life cycle in which the amount of RNA-DNA hybrid molecules is greater than normal in ribosomal DNA regions.
Identifier: FYPO:0004822
Synonyms: increased level of DNA:RNA hybrids at rDNA; increased level of RNA-DNA hybrids at rDNA; increased level of RNA-DNA hybrids at rDNA during vegetative growth; increased RNA-DNA hybrid level at rDNA
Parent terms: is a increased number of R-loops
